positive regulation of phosphatidylinositol 3-kinase signaling
Homo sapiens, Harmonizome dataset GO Biological Process Annotations

Any process that activates or increases the frequency, rate or extent of signal transduction mediated by the phosphatidylinositol 3-kinase cascade. (Gene Ontology, GO_0014068)

Link: http://amigo.geneontology.org/amigo/term/GO:0014068
Set type: biological process
Association: gene-biological process associations from curated gene annotations
Measurement: association by literature curation

Genes (54):
ADORA3 AGT ANGPT1 CAT CBL CCL5 CD28 CSF3 ERBB3 F2 F2R F2RL1 FGFR1 FGR FLT1 FLT3 FYN GH1 GPER1 HAX1 HCST HGF IGF1 INS JAK2
KDR KIT MYDGF MYOC NEDD4 NKX3-1 NTRK2 PDGFA PDGFB PDGFRA PDGFRB PIK3AP1 PLXNB1 PPARD PRR5 PRR5L PTK2 PTPN6 RARA RELN SELP SEMA4D SERPINA12 SOX9 TEK
TGFB2 UBE3A UNC5B WNT16
